# SP5 (Sp5 transcription factor)

Organism: Homo sapiens
Source: ChEA3 tissue library, muscle
Content: genes co-expressed with the factor in samples of this tissue

Co-expressed genes (300):
C7orf33, RNF126P1, SOX1, HBZP1, ALDOB, RP11-435I10.5, SLC2A7, YPEL5P3, SETP7, AC015922.5, GSTA7P, RP11-400G3.5, MIA-RAB4B, RP11-339F13.2, RP11-795H16.2, ABHD17AP4, CTD-2006C1.10, UGT1A9, RP11-644F5.15, KRT28, HNRNPCL4, CH17-39B16.2, GRK1, SDR42E2, RP11-638L3.4,
CHCHD3P3, RP11-382N13.3, RP11-613M5.1, XXBAC-B33L19.15, TRBV30, CGA, CREB3L3, IFITM5, HMGB3P2, CRH, TM4SF4, RBM43P1, SPAG6, AC092066.6, RPS3AP33, HNRNPA1P12, SUMO1P4, CALR3, EEF1E1-BLOC1S5, PKD2L1, AP001258.5, CTD-2561J22.3, KCNMB2, CSH1, MEP1B,
RP11-290H9.2, CXCL17, RP11-108O10.8, FGF4, UGT1A10, SLFN14, CFAP210, U91328.2, RFPL4AP6, DDX11L16, AC255093.1, HNRNPA3P11, ENPP7, RP11-540D14.8, HAUS6P3, RP11-727F15.14, WDR38, ANKRD66, PGC, TULP1, FCGR2A, GBA3, RP5-994D16.12, RP11-54F2.1, ZGPAT,
RP11-453E17.4, POU2F3, RP11-305B6.1, RP11-434D2.9, SULT1C4, RPL7P46, HNRNPA1P15, ZNF324B, CT55, RP11-446E24.4, SETP5, RLN2, FKBP6, TOP3BP1, RP11-564P9.1, PDE6G, TRAT1, AC004386.4, FSCN1P1, RP11-578F21.2, CH17-270A2.2, CTD-2158P22.1, AC091492.2, HMGB3P22, PRG2,
CTD-2207L17.1, CPA5, FASLG, KRT17P1, C20orf202, ASPDH, CTD-2006C1.13, SLC6A19, TNFSF9, RP11-468E2.6, CLDND2, ELL2P1, WNT7A, ING1, RP11-54D18.2, DPEP1, LIN37, MS4A5, RP11-167N4.4, DMP1, NAPSA, BTNL3, DLX6, GNG3, RTL1,
FZD10, KCNA6, ZBED8, GABRA5, REM2, PSG3, RAP2CP1, SPATA31F1, TCEAL5, KISS1, C10orf62, APOF, SUCLG2P2, CROCC2, MMP13, RP11-628J14.1, AGTR2, CDHR2, NF1P10, AC004980.7, CTSE, ANGPTL8, RPL37AP1, EMX2, TRO,
H2BC7, AC104389.1, SPP1, CTD-2647E9.1, GPR21, ADAMTS7P1, ABCG2, CTD-3105H18.16, PHOSPHO1, ZNF263, NOP53, INS-IGF2, PROCA1, HPGDS, TRAF6, FAM221B, LRP2BP, VSIG8, ESPN, RPL23AP37, SCUBE2, RP11-170M17.2, AHSP, LGMNP1, KIRREL2,
UST, CCAR1, H4C15, C9orf43, UBAP2, HES7, HES1, RPS2P45, CALY, HEMGN, AC003002.6, MRPL37P1, WBP1, LNP1, NEK8, LRRC37A6P, CCDC28A-AS1, ABCB5, LYPD4, APOB, ARHGEF40, H2BC15, LRRC37A9P, CD69, RP11-886H22.1,
SEPTIN7P9, TUBA5P, CERS3, GSC, S100P, CCNL1, RBMX, IGFBP1, RP11-96O20.4, RP11-196G11.1, TMEM107, SI, H2BC6, RP11-44M6.3, ING4, SLC7A5P1, TMC5, CYP3A4, RUNDC3A, KCNK17, RANBP1, CIDEB, RPL21, VILL, MCEMP1,
FAM110B, C12orf57, KLLN, HOXD4, H3C6, PLPPR5, DCAF12L2, ZNF628, HBG1, DKC1, AC037459.4, MAGED4, ARK2C, SLC15A1, USP43, PRND, HSD17B1P1, WRAP53, NPC1L1, RP11-701H24.9, NOP58, PAFAH2, MEP1A, DDX39B, ACSL5,
PRKCG, CTD-2554C21.1, MFSD8, SOWAHA, ATP6V1C2, CTC1, H2BC8, H2BC18, NPM1P14, GNL3, RP11-154D6.2, PSG1, CSKMT, ITM2A, ALAS2, TMUB2, ORM1, PMS2P7, NNAT, PLAGL1, IP6K2, AC112497.1, COL6A6, RP1-317E23.6, ARHGAP36,
BLTP3A, MYL5, ZIC4, EIF4A2, H2AC17, SPMIP6, RP11-606M12.1, SPACA6, RIBC2, SERPINC1, CALML4, RP11-420K10.1, CALCR, VWA2, CYB5D2, TMEM253, PRR32, IL17B, LGALS17A, EIF3E, VWA5A, LCT, CTD-2027I19.2, METTL14, PRPF3
